Organism: Schizosaccharomyces pombe
Source: PomBase single-locus phenotype annotations

Genes whose perturbation gives this phenotype (2):
- trx2 (thioredoxin Trx2): trx2delta (deletion, Enzyme assay data) PMID:18849471
- arg3: arg3delta (deletion, Enzyme assay data) PMID:18849471

Phenotype: decreased ornithine carbamoyltransferase activity
A molecular function phenotype in which the observed rate of ornithine carbamoyltransferase activity is decreased.
Identifier: FYPO:0003434
Synonyms: reduced ornithine carbamoyltransferase activity
Parent terms: is a decreased catalytic activity; is a abnormal ornithine carbamoyltransferase activity
